Organism: Homo sapiens
Source: Harmonizome dataset DISEASES Curated Gene-Disease Association Evidence Scores 2025
Set type: disease
Association: gene-disease associations by integrating evidence from manual literature curation
Measurement: association by literature curation

Genes (8):
OPN1MW, CNGB3, OPN1SW, OPN1LW, GNAT2, PDE6C, PDE6H, CNGA3

Gene list: Blindness
